GO term: negative regulation of high-density lipoprotein particle clearance
Species: Sus scrofa
Database: Gene Ontology annotations
Description: Any process that decreases the rate, frequency or extent of high-density lipoprotein particle clearance. High-density lipoprotein particle clearance is the process in which a high-density lipoprotein particle is removed from the blood via receptor-mediated endocytosis and its constituent parts degraded.
Identifier: GO:0010987
Parent terms: is a regulation of high-density lipoprotein particle clearance; is a negative regulation of lipoprotein particle clearance
Regulates: negatively regulates high-density lipoprotein particle clearance
Aspect: biological process
Evidence codes: IBA biological aspect of ancestor; IEA electronic annotation

Genes annotated directly (1):
- APOC3 (apolipoprotein C3): involved in, IBA; IEA
